Lactobacillus acidophilus: curated Gene Ontology annotations
Source: UniProt-GOA
Evidence codes: EXP inferred from experiment

L-serine O-acetyltransferase activity (molecular function, GO:0009001)
- metA (Serine O-acetyltransferase): enables, EXP PMID:28581482

beta-galactosidase activity (molecular function, GO:0004565)
- lacA (Beta-galactosidase LacA): enables, EXP PMID:20822875

chenodeoxycholoyltaurine hydrolase activity (molecular function, GO:0047742)
- bsh (Conjugated bile acid hydrolase): enables, EXP PMID:18388461

choloylglycine hydrolase activity (molecular function, GO:0045302)
- bsh: enables, EXP PMID:25526498

homoserine O-acetyltransferase activity (molecular function, GO:0004414)
- metA: enables, EXP PMID:28581482
